GO term: positive regulation of proteasomal ubiquitin-dependent protein catabolic process
Species: Saccharomyces cerevisiae S288C
Database: Gene Ontology annotations
Description: Any process that activates or increases the frequency, rate or extent of the breakdown of a protein or peptide by hydrolysis of its peptide bonds, initiated by the covalent attachment of ubiquitin, and mediated by the proteasome.
Identifier: GO:0032436
Synonyms: up regulation of proteasomal ubiquitin-dependent protein catabolic process; up-regulation of proteasomal ubiquitin-dependent protein catabolic process; upregulation of proteasomal ubiquitin-dependent protein catabolic process
Parent terms: is a regulation of proteasomal ubiquitin-dependent protein catabolic process; is a positive regulation of proteasomal protein catabolic process; is a positive regulation of ubiquitin-dependent protein catabolic process
Regulates: positively regulates proteasome-mediated ubiquitin-dependent protein catabolic process
Child terms with annotated genes: positive regulation of anaphase-promoting complex-dependent catabolic process (3)
Aspect: biological process
Evidence codes: IGI genetic interaction; IMP mutant phenotype

Genes annotated directly (3):
- RPN11 (proteasome regulatory particle lid subunit RPN11): acts upstream of or within, IGI with RPN1, RPN10, RPN13 PMID:40411784; IMP PMID:40411784
- RPN10 (proteasome regulatory particle base subunit RPN10): acts upstream of or within, IMP PMID:40411784
- RSP5 (NEDD4 family E3 ubiquitin-protein ligase): involved in, IMP (part of cellular response to heat) PMID:24962567

Further genes annotated to more specific terms (3):
AMA1 CDC20 CDH1
